Organism: Mus musculus (genes given as human orthologs)
Source: Harmonizome dataset MPO Gene-Phenotype Associations
Set type: phenotype
Association: gene-phenotype associations from phenotyping studies of knockout mice
Measurement: association by various assays depending on phenotype

Genes (265):
A2M, ABCA5, ABCB11, ABCB4, ABCC2, ABCG5, ACOX1, ADA, ADAR, AGPAT2, AGRP, AHR, AIRE, AKAP12, ANGPTL3, ANK1, APOA1, APOE, ARIH2, AS3MT, ASGR1, ATP8B1, ATXN2, BBS4, BCL6,
BCO2, BIN3, BLOC1S4, C3, C3AR1, C4A, CAV1, CBS, CCAR2, CCNDBP1, CCNG1, CCR2, CCR5, CD36, CD44, CDK2, CEBPA, CEBPB, CENPE, CES1, CHD2, CLCN3, CLEC4G, CLOCK, COL1A1,
CREM, CRTC2, CTNNB1, CTSV, CYGB, CYP19A1, CYP1A1, CYP1A2, CYP7A1, CYP8B1, CYS1, DBI, DEGS1, DTX1, E2F2, EFS, EGR1, EIF6, ELOVL5, ENTPD5, EPO, EPOR, ERCC1, ERFE, F2RL1,
FAH, FAIM, FAS, FASLG, FCGR2B, FECH, FGF21, FOXP3, GBA1, GCLC, GHRH, GJB1, GLMP, GOLM1, GPAM, GPR132, GRN, GSTZ1, GYS2, HABP2, HGF, HIF1A, HMOX1, HNF1A, IFNGR1,
IFT88, IGF2, IGFBP1, IKBKB, IKBKG, IL10, IL12RB2, IL2, IL22, IL2RB, IL4R, IL6, IL6R, INHA, INSR, INVS, IQGAP2, JAK1, JARID2, JUN, JUND, KL, KLB, KLF15, LAMA4,
LAT, LBP, LDLR, LECT2, LEP, LEPR, LIG4, LRP1, LRP5, LRP6, LTA, LYN, MAN2A1, MAP2K4, MAP3K14, MAPK9, MARK3, MAT1A, MC4R, MEFV, MGAT3, MIR122, MLXIPL, MPZL3, MTA2,
MYCN, NCKAP1L, NCOA5, NCOA6, NFE2L2, NFKB1, NFKB2, NME1, NOS3, NOTCH1, NR0B2, NR1H4, NR1I2, NR3C1, ONECUT1, P2RY13, PANK1, PCSK9, PECAM1, PEMT, PEX2, PEX7, PHYH, PICALM, PILRA,
PKD1, PLAU, PLAUR, PLG, POLB, PPARGC1A, PPIA, PRF1, PRKAB1, PRKDC, PROC, PROX1, PTPRC, PXMP2, RB1CC1, RBCK1, RBP1, RC3H1, REG1B, RELA, RELB, RGN, RHBDD3, RHBDF2, RXRA,
SAT1, SCARA5, SCARB1, SCP2, SEC61A1, SEL1L, SELENOF, SELENOP, SENP1, SERPINC1, SGMS2, SH3BP2, SHMT1, SIK3, SIRT3, SIRT7, SLC10A2, SLC13A5, SLC19A3, SLC20A1, SLC22A1, SLC26A1, SLC27A5, SLC40A1, SLCO1B3,
SOCS1, SOCS2, SOD2, SPTA1, SPTB, SPTBN1, SPTLC2, STAB2, STAT5B, SULT1A1, SUMF1, TANK, TCF7L2, TET2, TGFB1, TGFBR2, TIMP3, TIPE2, TK1, TLR4, TNF, TNFAIP3, TNFRSF12A, TNFRSF13B, TNFRSF1A,
TNFSF10, TNIP1, TOP1MT, TP53, TRIM24, TRIM27, TSC1, TTC7A, UACA, UNC93B1, VASN, XBP1, XCL1, XYLT2, ZFP36

Set: abnormal liver physiology
Link: http://www.informatics.jax.org/searches/Phat.cgi?id=MP:0000609
